# RPL23

Organism: Homo sapiens
Source: miEAA, NPInter mature

microRNAs (86):
- hsa-miR-106a-3p
- hsa-miR-106b-3p
- hsa-miR-1197
- hsa-miR-1243
- hsa-miR-1270
- hsa-miR-1283
- hsa-miR-129-2-3p
- hsa-miR-129-5p
- hsa-miR-133b
- hsa-miR-143-3p
- hsa-miR-146a-3p
- hsa-miR-146b-5p
- hsa-miR-15b-5p
- hsa-miR-16-1-3p
- hsa-miR-182-3p
- hsa-miR-183-3p
- hsa-miR-188-3p
- hsa-miR-193b-3p
- hsa-miR-195-3p
- hsa-miR-19a-3p
- hsa-miR-19b-1-5p
- hsa-miR-200b-3p
- hsa-miR-200c-3p
- hsa-miR-204-3p
- hsa-miR-205-5p
- hsa-miR-20b-3p
- hsa-miR-211-3p
- hsa-miR-218-1-3p
- hsa-miR-27a-3p
- hsa-miR-299-3p
- hsa-miR-29a-5p
- hsa-miR-29b-2-5p
- hsa-miR-30a-3p
- hsa-miR-30b-3p
- hsa-miR-30c-1-3p
- hsa-miR-30d-3p
- hsa-miR-30e-3p
- hsa-miR-3115
- hsa-miR-3121-3p
- hsa-miR-3166
- hsa-miR-3184-3p
- hsa-miR-326
- hsa-miR-330-3p
- hsa-miR-335-3p
- hsa-miR-338-3p
- hsa-miR-33b-3p
- hsa-miR-342-3p
- hsa-miR-346
- hsa-miR-34c-5p
- hsa-miR-3529-5p
- hsa-miR-377-3p
- hsa-miR-409-5p
- hsa-miR-423-5p
- hsa-miR-424-5p
- hsa-miR-4254
- hsa-miR-429
- hsa-miR-4328
- hsa-miR-449a
- hsa-miR-449b-3p
- hsa-miR-450b-3p
- hsa-miR-466
- hsa-miR-4770
- hsa-miR-483-3p
- hsa-miR-486-3p
- hsa-miR-495-3p
- hsa-miR-497-3p
- hsa-miR-503-3p
- hsa-miR-516b-3p
- hsa-miR-518a-3p
- hsa-miR-519d-3p
- hsa-miR-520d-3p
- hsa-miR-524-3p
- hsa-miR-526b-3p
- hsa-miR-527
- hsa-miR-542-3p
- hsa-miR-543
- hsa-miR-5688
- hsa-miR-570-3p
- hsa-miR-6088
- hsa-miR-615-3p
- hsa-miR-620
- hsa-miR-629-3p
- hsa-miR-670-5p
- hsa-miR-7-1-3p
- hsa-miR-7-2-3p
- hsa-miR-93-3p
